# TRIP13 (thyroid hormone receptor interactor 13)

Organism: Homo sapiens
Source: ChIP-Atlas target genes
Method: ChIP-seq peaks within 1 kb of the transcription start site, averaged over public experiments; at most 1,000 genes are listed

Genes ranked by mean peak score (256):
LRIF1, ALKBH3, EIF3F, TTC23, LRRC28, MRPS30, IFTAP, ALG10B, RPF1, LZTFL1, ZNF493, PXMP4, PARS2, SEL1L, DDX18, DYNLT2B, GTF3C5, MSANTD4, ZNF586, ZNF805, ZNF561, RBM48, PEX1, ZNF268, PIK3C3,
ZNF502, LAS1L, ZNF528, ZNF226, CCZ1B, ZNF555, ZNF417, ZNF221, CDKL3, ZNF35, ZNF304, TPRKB, ZNF138, YJU2, MAGEB2, NUP214, ZNF626, COPS4, CADM2, FMO4, ZNF253, MPZL3, ZNF671, IMPACT, ECE1,
ZNF548, C1orf74, SLC71A3P, SFSWAP, CSTF2T, FAM32A, ZNF780B, ZNF547, TRAPPC2B, PAIP2B, NXT2, ZNF197, DCTN3, DHX8, FRMD1, RPS7, BCAS2, TBX1, ZNF17, PRAME, ARL14EP, MTOR, ZNF595, TMEM218, ZNF266,
NRBF2, ZNF776, LUC7L2, FMC1-LUC7L2, FMC1, GPR137, ZBED8L, USP17L5, USP17L30, USP17L29, USP17L28, USP17L27, USP17L26, USP17L25, USP17L24, CCDC187, CCAR2, GTF2H4, PNPLA4, ZNF578, ZNF718, PHF19, P2RX6, ZNF738, TRUB2,
SPATC1L, COQ4, SRFBP1, FABP6, ZNF530, ZCCHC24, STAT6, MTBP, MRPL13, LGR6, RARS1, SSBP1, OBSL1, INHA, OCA2, FAM156B, FAM156A, SPATA17, GPATCH2, SNRPB2, ZNF408, ZNF331, ARHGAP1, DCUN1D5, TBXA2R,
GPATCH2L, TRIP4, MTMR12, ZNF585A, TTC14, BAG6, AURKAIP1, WDR48, SCN11A, PTMS, CRKL, ZNF501, SIRT4, PDE12, NOP16, HIGD2A, ZNF77, TCERG1, NRSN2, UFD1, CDC45, GAL3ST4, UBP1, BRD7, NPAS4,
ZNF284, ZNF26, SPACA6, ANXA2, ZNF16, PLK5, GFM1, FOXK1, ZNF285, TOMM40, WDR36, MTMR9, SLC25A1, PSMC1, PPIL2, DHDDS, ZNF394, UBE2I, MAGEB1, PAXBP1, ZNF850, SNAP29, PI4KA, ESPNL, CDIPT,
ADO, PLPPR2, GCDH, ATXN7L2, ZNF846, ZNF726, ZNF140, ZNF675, GABPA, DTX4, ATP5PF, ATP5MC1, CLPTM1, CEP85L, AURKC, OR2L13, WDR3, GDAP2, ZNF684, TRMT112, PRDX5, NFIX, WDR74, ALKBH7, VANGL1,
TDRKH, SDF2L1, PTPRU, TRIM68, ZNF772, WDR83OS, WDR83, MUL1, ZNF45, WASF2, TMEM259, AJUBA, ZNF443, FIZ1, RPS6KA2, TMCO1, RAB7B, MOB1B, ZNF565, ZNF146, SP8, ARMC1, BBLN, POLR2K, ZNF570,
ZNF569, PDE4C, MRPS33, TTI2, DHPS, VTA1, SPRING1, RNFT2, RFXANK, NMBR, BORCS8, TMEM98, DPF1, SNRPE, ZMIZ2, CYB5B, LZTR1, NGDN, ZNF562, ZNF280A, ZNF582, KHSRP, KLHL20, GPKOW, STK40,
NUP205, CDK11B, EBF1, ZNF780A, NFKBIL1, ATP6V1G2
